PMID22136433C20
Homo sapiens, Probes & Drugs

Targets (19):
- CAMK2B (calcium/calmodulin dependent protein kinase II beta): biochemical pActivity 7.08
- CLK1 (CDC like kinase 1): biochemical pActivity 6.85; cellular pActivity 6.85
- CLK3 (CDC like kinase 3): biochemical pActivity 4.57
- CSNK1A1 (casein kinase 1 alpha 1): biochemical pActivity 6.48
- KDR (kinase insert domain receptor): biochemical pActivity 5.14
- MAPKAPK5 (MAPK activated protein kinase 5): biochemical pActivity 5.77
- PI4KB (phosphatidylinositol 4-kinase beta): biochemical pActivity 5.6
- PIK3CB (phosphatidylinositol-4,5-bisphosphate 3-kinase catalytic subunit beta): biochemical pActivity 5.07
- PIK3CD (phosphatidylinositol-4,5-bisphosphate 3-kinase catalytic subunit delta): biochemical pActivity 5.33
- PIK3CG (phosphatidylinositol-4,5-bisphosphate 3-kinase catalytic subunit gamma): biochemical pActivity 5.51
- PIM1 (Pim-1 proto-oncogene, serine/threonine kinase): inhibitor; biochemical pActivity 7.22
- PIM2 (Pim-2 proto-oncogene, serine/threonine kinase): biochemical pActivity 6.62
- PIM3 (Pim-3 proto-oncogene, serine/threonine kinase): inhibitor; biochemical pActivity 7.05
- PKN1 (protein kinase N1): inhibitor; biochemical pActivity 6.51
- PKN2 (protein kinase N2): biochemical pActivity 6.52
- PRKCA (protein kinase C alpha): biochemical pActivity 5.66
- PRKCQ (protein kinase C theta): biochemical pActivity 5.85
- RET (ret proto-oncogene): biochemical pActivity 5.11
- ROCK2 (Rho associated coiled-coil containing protein kinase 2): biochemical pActivity 6.66
